Organism: Homo sapiens
Source: Harmonizome dataset GO Biological Process Annotations
Set type: biological process
Association: gene-biological process associations from curated gene annotations
Measurement: association by literature curation

Genes (14):
COL1A1 COL2A1 COL9A1 COMP HOXA11 HOXD11 HSPG2 MMP13 RARA RARB SHOX2 SIK3 THBS1 THBS3

Set: cartilage development involved in endochondral bone morphogenesis
The process whose specific outcome is the progression of the cartilage that will provide a scaffold for mineralization of endochondral bones. (Gene Ontology, GO_0060351)
Link: http://amigo.geneontology.org/amigo/term/GO:0060351
